Organism: Candida tropicalis MYA-3404
Source: Gene Ontology annotations
Aspect: biological process
Evidence codes: IEA electronic annotation

Genes annotated directly (1):
- CTRG_03808 (uncharacterized protein): acts upstream of or within, IEA

Further genes annotated to more specific terms (4):
ECE1 CTRG_04891 KEX2 SHE3

GO term: symbiont-mediated killing of host cell
A process mediated by a symbiont that results in the death of a cell in the host organism. The host is defined as the larger of the organisms involved in a symbiotic interaction.
Identifier: GO:0001907
Synonyms: killing by symbiont of host cells
Parent terms: is a killing of cells of another organism; is a biological process involved in interaction with host
Child terms with annotated genes: symbiont-mediated cytolysis of host cell (4)
